# congenital dyserythropoietic anemia type II

Organism: Mus musculus
Source: Alliance of Genome Resources disease annotations
Evidence codes: IEA electronic annotation

A congenital dyserythropoietic anemia characterized by mild to severe anemia, bi- and multinucleated erythroblasts in bone marrow, jaundice and splenomegaly and may lead to liver iron overload and gallstones that has material basis in homozygous or compound heterozygous mutation in the SEC23B gene on chromosome 20p11.23.

Associated genes (2):
- Sec23a (SEC23 homolog A, COPII coat complex component): implicated via orthology, IEA based on SEC23 (Sce)
- Sec23b (SEC23 homolog B, COPII coat complex component): implicated via orthology, IEA based on SEC23 (Sce), SEC23B (Hsa)

Identifier: DOID:0111401
Synonyms: CDA II; CDAN2; CDA type 2; CDA type II; congenital dyserythropoietic anaemia type 2; congenital dyserythropoietic anaemia type II
Parent terms: is a autosomal recessive disease; is a congenital dyserythropoietic anemia
